Norovirus Hu/GII.4/NIHIC17.1/2012/USA protein p48 (gene: POL)
Homo sapiens, Enrichr library Virus-Host PPI P-HIPSTer 2020

Set type: human proteins that interact, or are predicted to interact, with a virus or viral protein
Resource: http://phipster.org/

Genes (47):
- ARHGEF11 (Rho guanine nucleotide exchange factor 11)
- ARHGEF4 (Rho guanine nucleotide exchange factor 4)
- ARRB2 (arrestin beta 2)
- BAG3 (BAG cochaperone 3)
- BRCA1 (BRCA1 DNA repair associated)
- CD8A (CD8 subunit alpha)
- CDK2 (cyclin dependent kinase 2)
- CTNNB1 (catenin beta 1)
- DAAM1 (dishevelled associated activator of morphogenesis 1)
- DIAPH1 (diaphanous related formin 1)
- DOT1L (DOT1 like histone lysine methyltransferase)
- EGFR (epidermal growth factor receptor)
- ELAVL1 (ELAV like RNA binding protein 1)
- ENAH (ENAH actin regulator)
- EP300 (EP300 lysine acetyltransferase)
- ESR1 (estrogen receptor 1)
- EVL (Enah/Vasp-like)
- EZR (ezrin)
- FASLG (Fas ligand)
- FBXO11 (F-box protein 11)
- FMNL1 (formin like 1)
- FN1 (fibronectin 1)
- GRB2 (growth factor receptor bound protein 2)
- GSK3B (glycogen synthase kinase 3 beta)
- HSP90AA1 (heat shock protein 90 alpha family class A member 1)
- HSP90AB1 (heat shock protein 90 alpha family class B member 1)
- HSPA5 (heat shock protein family A (Hsp70) member 5)
- ITGA4 (integrin subunit alpha 4)
- LILRB1 (leukocyte immunoglobulin like receptor B1)
- MEX3C (mex-3 RNA binding family member C)
- MSN (moesin)
- NPM1 (nucleophosmin 1)
- PDE4D (phosphodiesterase 4D)
- PFAS (phosphoribosylformylglycinamidine synthase)
- RAPH1 (Ras association (RalGDS/AF-6) and pleckstrin homology domains 1)
- RBM15 (RNA binding motif protein 15)
- SNRPE (small nuclear ribonucleoprotein polypeptide E)
- SRC (SRC proto-oncogene, non-receptor tyrosine kinase)
- SRPK2 (SRSF protein kinase 2)
- STAT1 (signal transducer and activator of transcription 1)
- STAT3 (signal transducer and activator of transcription 3)
- TARS1 (threonyl-tRNA synthetase 1)
- TP53 (tumor protein p53)
- TRIB3 (tribbles pseudokinase 3)
- VCAM1 (vascular cell adhesion molecule 1)
- WASF1 (WASP family member 1)
- YLPM1 (YLP motif containing 1)
